increased retinal ganglion cell number
Mus musculus (genes given as human orthologs), Harmonizome dataset MPO Gene-Phenotype Associations

greater number of ganglion neurons located in the innermost nuclear layer of the retina of that receive visual information from photoreceptors via various intermediate cells such as bipolar cells, amacrine cells, and horizontal cells; axons from these cells form the optic nerve and connect mainly to the lateral geniculate nucleus (LGN) and to the suprachiasmatic nucleus in the brain (Mammalian Phenotype Ontology, MP_0002983)

Link: http://www.informatics.jax.org/searches/Phat.cgi?id=MP:0002983
Set type: phenotype
Association: gene-phenotype associations from phenotyping studies of knockout mice
Measurement: association by various assays depending on phenotype

Genes (7):
- RORB (RAR related orphan receptor B)
- PANX1 (pannexin 1)
- PDCD1 (programmed cell death 1)
- NEUROD1 (neuronal differentiation 1)
- DSCAM (DS cell adhesion molecule)
- GDF11 (growth differentiation factor 11)
- PTF1A (pancreas associated transcription factor 1a)
